# PMC4496176-oncotarget-06-8687-s003.xls-breast Up-Regulated-00982 Drug Metabolism Cytochrome P450 21

Organism: Homo sapiens
Source: Enrichr library Rummagene signatures
Set type: gene sets mined from supplementary tables of open-access papers
Resource: https://rummagene.com/

Labelled up (13):
SREBF1, ESRRA, PEBP1, PAX8, CEBPZ, YY1, PAX2, SMAD4, HIF1A, SP3, DDIT3, FOXD3, ZNF628

Study: PMC4496176
